CADM1 (Homo sapiens): relations recorded in MSigDB transcription factor motif sets

CADM1 has its expression controlled by AR; ATF2; ATP12A; CBFA2T2; CBFA2T3; CDC5L; CDX2; CEBPA; CUX1; E2F1; ETV4; FOXA1; FOXC1; FOXD1; FOXF2; FOXJ1; FOXJ2; FOXL1; FOXO1; FOXO3; FOXO4; GABPA; GABPB2; GTF3A; HLF.
CADM1 has its expression controlled by HMGA1; HOXA4; HSF1; LHX3; LMO2; MAFG; MAZ; MTF1; MYB; MYOD1; MYOG; NFE2L1; NFIL3; ONECUT1; PAX3; PAX4; PCBP1; POU1F1; POU2F1; POU3F2; POU6F1; RFX1; RREB1; RUNX1; SMAD4.
CADM1 has its expression controlled by SOX9; SP1; SRY; STAT5A; STAT6; TCF3; TEF; TLX2; VSX1.